Term: congenital central hypoventilation syndrome
Species: Homo sapiens
Database: DISEASES (Jensen lab), knowledge channel; confidence from 1 to 5
Description: An autonomic nervous system disease characterized by reduced responsiveness of the respiratory center to carbon dioxide, diminished pupillary light responses, and other symptoms related to defects in the autonomic nervous system and that has material basis in most commonly heterozygous mutation in the PHOX2B gene on chromosome 4p13 and less frequently mutations in the RET, GDNF, EDN3, BDNF, or ASCL1 genes.
Identifier: DOID:0060731
Synonyms: CCHS; congenital central alveolar hypoventilation syndrome; congenital central hypoventilation; congenital failure of autonomic control; congenital Ondine curse; idiopathic congenital central alveolar hypoventilation
Parent terms: is a autosomal dominant disease; is a physical disorder; is a autonomic nervous system disease; is a syndrome; is a Hypoventilation; is a central sleep apnea

Genes annotated directly (1):
- PHOX2B (paired like homeobox 2B): confidence 5, MedlinePlus
